# STXBP1

Organism: Homo sapiens
Source: Enrichr library BioPlex 2017
Set type: proteins that physically interact with the named protein or belong to its complex
Resource: http://bioplex.hms.harvard.edu/

Genes (14):
ARMC1, CDCA8, DGUOK, DNAAF2, GJA1, GPRC5B, HAX1, NUFIP1, RRP7A, STX11, STX19, STX3, TM4SF18, TUSC3
